# NCIH196

Organism: Homo sapiens
Source: Harmonizome dataset Achilles Cell Line Gene Essentiality Profiles
Set type: cell line
Association: gene-cell line associations by sensitivity of cell line to gene knockdown
Measurement: relative cell proliferation

Small cell lung cancer cell line. (BRENDA Tissue and Enzyme Source Ontology, BTO_0003027)

Increased fitness (313):
IFNAR1, MRGPRD, GJA5, SHC4, STX4, SSTR2, PAK1IP1, IGLL1, COPZ1, ARHGAP1, UBL4B, SLC41A1, ARPC1A, RNF217, TPSD1, BIRC2, ALG1, PTPRU, SRP19, GSTP1, OR8G5, OR2G2, OR3A2, ZNF613, OSR1,
PLXNB2, RNF138, LYPLA1, PMF1, RPP40, HOXC11, KCNK4, BMP2K, ZBTB24, PAPPA2, BLOC1S1, JMJD6, YWHAE, HCRTR2, NAPG, MAX, OPN4, ZNF587, COPB2, SH3TC1, PHKA1, TTF2, GGT3P, COL8A1, WDR90,
ARSF, BLOC1S1-RDH5, ATP1A2, PMPCA, MAPK1, DPM1, ZNF556, TENT4A, TRUB2, METAP2, ZNF417, RHOG, OR1G1, PA2G4, IL17RC, EHHADH, PPP4R1L, ZNF250, ENC1, TBC1D2B, RAB20, OIT3, ABCC3, KCMF1, MEX3C,
TAF8, CYP2R1, INPP5F, SOS1, RNF144A, PTPA, PSMC2, OR2H1, GGT1, TTLL1, CPA6, OR1S2, TEX30, RASGEF1C, HECTD2, SRGAP3, PTGS2, UGT1A7, ASGR1, LRP11, CD84, KRR1, ESPL1, SRSF7, MUCL3,
CCNDBP1, KCNJ6, USP17L3, SGPL1, MBD6, RAB17, PAICS, PIP5K1C, CYC1, PARP14, C19orf48P, MTOR, IK, SMS, SLC2A3, NOTCH2, PRPF38A, TOPBP1, IL2RA, GHSR, GJC1, ACACB, MXD4, ADRA1B, CALB1,
ZKSCAN1, GDPD5, GH1, GSC, EPHA4, TRIP6, RHBDL1, MMP25, DHX37, OR2L3, NQO1, NSMCE1, USP17L1, SET, SPNS1, CCNB1IP1, ZNF792, TSC1, NPR2, CALU, CAP1, F2RL1, NLGN4X, MED19, ALDOC,
LAD1, MAT2B, RET, FUT6, BBX, BCAS2, RAB15, FECH, RAB11FIP4, PDLIM5, SMPDL3B, VPS13B, ZNF430, CTSE, COPA, DCLRE1B, IL4R, ZBTB25, RBM19, RHPN1, ATP6V1E2, HADHB, EIF4G1, SUGT1, FXR2,
LOC441528, ZNF138, SCN5A, RSPH1, KCNH8, MATN3, ADRM1, NOTCH1, NFKBIB, AHCY, MDK, WNT7B, NR1H2, MED14, CLXN, MYO3A, TPO, PDE3A, BRD2, PAQR5, SAR1B, NUP98, AKR1C3, ENPP5, RPS6KA4,
PPIL4, SPIB, ADCYAP1R1, EBF1, GLUL, HPR, MFAP1, GPR155, ADH1A, OPA3, GUCA1A, CRCP, AGAP2, PRKAB2, SIAE, HOMER2, UBE2E3, POU2AF1, CACNG2, JMJD1C, FCER1A, ERCC8, SNTB1, FRAT1, DHX58,
GPR27, LTB, ANPEP, DPEP2, TRIML1, GLIS1, PFN4, YPEL2, PHF6, LRCH4, TRIM48, PSMB2, OR51F2, USP30, PCDHGA2, CSF1, SLAMF7, PQBP1, SGO1, CSNK1A1, SKIL, FANCD2, R3HDM2, SLC39A12, PNPT1,
GGTLC1, ZFAND3, ITGA9, RXRG, POFUT4, NAA38, NOG, MYO3B, QTRT2, CHST12, TMF1, F2, COMT, OR51V1, RAPGEF1, SLC28A1, RHPN2, CTSD, EXOSC8, ZNF449, DDX51, YME1L1, LIG3, RFX2, PGLS,
TRIP4, PCSK4, CNNM1, UGT2B28, TBC1D25, ZNF557, TRPM5, PHAX, MVD, FGFR3, TARDBP, PDE6A, PGM1, PEDS1, ETV7, HSPE1-MOB4, HNRNPA1L2, DFFA, OR52W1, MAFF, DSCAML1, SLC9A2, PRDM2, ACR, CSF2RA,
SLC4A1, IL4, OR5AU1, ADGRG6, HSD17B1, CLK3, GOPC, RHOB, RAD23A, ZNF479, DGKH, GTF2IRD1, MLLT1

Decreased fitness (264):
PTPRN2, SYT7, UBE2R2, TPK1, PPM1G, NRG1, EPHA5, USP18, ERP29, RRAGA, PDE6C, BDH2, WFIKKN2, NTAN1, TONSL, NDOR1, IL13, SPCS2, ADAR, NKIRAS2, ABHD14A, SDK1, CLIC2, POLN, ACVRL1,
PSMD1, PREX1, PEX5, CPA4, SHOX, ELOB, EEF1A1, CCNE2, RHOT1, HDAC1, BTF3L4, MTM1, OAT, BCL7C, GTF3C3, NLN, COTL1, HMGN2, FOXR1, DGKQ, ANKFY1, CRMP1, TRPM4, ISY1, FOXS1,
MLH1, RBBP7, EPHA6, PRTN3, ABCC13, ERBB2, SLC37A2, ZWILCH, C1RL, PPME1, ISY1-RAB43, FDX1, UBA3, MOGAT1, MIB1, EPB41L1, ENPP6, CCNA2, RGSL1, ATG4C, ITGAM, SEC24C, ATP5MC3, IDE, MAP3K12,
SYT11, PCSK9, GPBAR1, NTRK3, PSAP, TNFAIP8, IFT27, ATP6V0A4, ADCK5, SNRPD2, PTGR2, SENP5, NTRK1, CAP2, SIM2, SIRPA, GALK2, BHMT2, USP9X, RPS27A, ATP13A2, TRIP10, IKBKB, ZNF93, E2F1,
BCHE, HCK, ZNF600, MRRF, ATP12A, NAE1, DOP1A, HPGDS, ZNF217, MED26, ACTR3B, PRKAA1, NPTX2, CSTB, H3C11, GAPDHS, PKHD1, BRMS1, CYP3A4, MELTF, CAND1, UBE2L3, RAB21, TNPO2, DHRS4,
RGS9, TFDP2, NDUFB10, ARHGAP17, MPL, MTRR, H2BC5, ZNF835, THRA, FOXH1, ZNF584, KAT7, SYT3, RNF181, PRKACA, TNFRSF8, TRAFD1, ELMO2, HMGXB4, XAB2, GPR83, BAG6, IKZF5, DRP2, PREB,
ZNF521, ARHGAP35, SLC36A2, PFKFB3, ADRB3, RMC1, ZNF576, PTGFR, CRYAA, ZMYND11, VRK3, ERBB3, ID4, IL3RA, DMAP1, ABAT, CBX4, PTGES3, CLIP1, EDF1, SLC17A5, ZNF146, CASR, HSD3BP4, ZNF382,
ZFP62, SERPING1, C1QA, ZNF684, POLR2A, CRADD, DIDO1, GTPBP1, RHOQ, TRIM36, BTF3, MYBPH, RND3, CD109, ERCC1, WIF1, ASPH, C4BPB, BIRC8, GTF2A1L, LIG1, MORF4L1, U2AF1, COL4A2, ZFP28,
PHF23, OR2T12, SOD1, E2F3, KCNE4, SEMA3A, NR3C1, THBS1, USP14, RPS6KA3, DHRS4L2, ARCN1, GRIA4, RAB33A, CWC15, ABLIM3, EYS, ARHGEF25, PPP1CB, DCTN4, KCNN2, SPINK6, ZNF473, CCNT1, EPHA8,
NFRKB, INTS3, SLC30A7, TRIM31, CHST1, ZNF721, ALG6, TMPRSS4, ATRX, BMP7, RAB11FIP3, SERPINA2, CACNA2D2, PLXNC1, HTR2C, HEY2, ADAM28, GALE, CD209, MCM6, DHRS4L1, DPM2, OR10S1, ATP1A4, ASF1B,
SLC2A4, PRCP, TNPO1, SLC10A3, GPR183, RAB11FIP5, PRSS12, COXFA4L2, G6PC2, FBXO5, TRIP12, ACSM1, BEGAIN, GUCY1A2
